Organism: Homo sapiens
Source: Human Phenotype Ontology gene annotations

Genes with this phenotype in their diseases (16):
- C4A (complement C4A (Chido/Rodgers blood group)): Behçet disease (ORPHA:117, frequent)
- CCR1 (C-C motif chemokine receptor 1): Behçet disease (ORPHA:117, frequent)
- ERAP1 (endoplasmic reticulum aminopeptidase 1): Behçet disease (ORPHA:117, frequent)
- FAS (Fas cell surface death receptor): Behçet disease (ORPHA:117, frequent)
- HLA-B (major histocompatibility complex, class I, B): Behçet disease (ORPHA:117, frequent)
- IFNGR1 (interferon gamma receptor 1): Behçet disease (ORPHA:117, frequent)
- IKBKG (inhibitor of nuclear factor kappa B kinase regulatory subunit gamma): autoinflammatory disease, X-linked (OMIM:301081, 1/3)
- IL10 (interleukin 10): Behçet disease (ORPHA:117, frequent)
- IL12A (interleukin 12A): Behçet disease (ORPHA:117, frequent)
- IL12A-AS1 (IL12A antisense RNA 1): Behçet disease (ORPHA:117, frequent)
- IL23R (interleukin 23 receptor): Behçet disease (ORPHA:117, frequent)
- KLRC4 (killer cell lectin like receptor C4): Behçet disease (ORPHA:117, frequent)
- MEFV (MEFV innate immunity regulator, pyrin): Behçet disease (ORPHA:117, frequent)
- STAT4 (signal transducer and activator of transcription 4): Behçet disease (ORPHA:117, frequent)
- TLR4 (toll like receptor 4): Behçet disease (ORPHA:117, frequent)
- UBAC2 (UBA domain containing 2): Behçet disease (ORPHA:117, frequent)

Phenotype: Panuveitis
Inflammation of the uveal tract in which inflammation affects the anterior chamber, vitreous, retina or choroid.
Identifier: HP:0012121
Parent terms: is a Uveitis
